PMC10140566-Table1.XLSX-Sheet1-ABL1 ABL1
Homo sapiens, Enrichr library Rummagene kinases

Study: PMC10140566
Set type: gene sets mined from supplementary tables of open-access papers
Resource: https://rummagene.com/

Genes (445):
ABRAXAS1, ACD, ACTL6A, ACTR5, ACTR8, ALKBH1, ALKBH2, ALKBH3, AMN1, ANKRD28, ANKRD44, ANKRD52, APEX1, APEX2, APLF, APTX, ARID1A, ARID1B, ARID2, ASF1A, ASF1B, ATF2, ATM, ATP23, ATR,
ATRIP, ATRX, ATXN3, BABAM2, BAP1, BARD1, BAZ1A, BAZ1B, BCAS2, BLM, BRCA1, BRCA2, BRCC3, BRD7, BRIP1, BTG2, CCNA1, CCNA2, CCNB1, CCNB2, CCNB3, CCNC, CCND1, CCND2, CCND3,
CCNE1, CCNH, CCNO, CDC25A, CDC25B, CDC5L, CDK2, CDK4, CDK7, CDKN1A, CDKN2A, CDKN2D, CETN2, CHAF1A, CHEK1, CHEK2, CHRAC1, CIB1, CLK2, CLSPN, CNOT7, COPS2, COPS3, COPS4, COPS5,
COPS6, COPS7A, COPS7B, COPS8, CRY1, CRY2, CSNK1D, CSNK1E, CTC1, CUL3, CUL4A, CUL5, DAXX, DCLRE1A, DCLRE1B, DCLRE1C, DDB1, DDB2, DDX11, DDX11L8, DDX12P, DKC1, DLGAP5, DMC1, DNA2,
DNMT1, DNTT, DUT, EID3, ELOA, ELOB, ELOC, EME1, EME2, ERCC1, ERCC2, ERCC3, ERCC4, ERCC5, ERCC6, ERCC8, EXO1, EYA1, EYA3, FAAP100, FAAP24, FAN1, FANCA, FANCB, FANCC,
FANCD2, FANCE, FANCF, FANCG, FANCI, FANCL, FANCM, FBH1, FEN1, GADD45A, GADD45G, GAR1, GEN1, GPS1, GTF2H1, GTF2H2, GTF2H2C, GTF2H2C_2, GTF2H3, GTF2H4, GTF2H5, H2AX, H2AZ1, HELQ, HES1,
HFM1, HINFP, HLTF, HMGB1, HMGB2, HUS1, HUS1B, INO80, INO80B, INO80C, INO80D, INO80E, IP6K3, KAT2A, KAT5, LIG1, LIG3, LIG4, MAD2L2, MBD4, MCRS1, MDC1, MDM2, MDM4, MEN1,
MGMT, MLH1, MLH3, MMS19, MMS22L, MNAT1, MPG, MPLKIP, MRE11, MSH2, MSH3, MSH4, MSH5, MSH6, MTOR, MUS81, MUTYH, MVP, MYBBP1A, NABP1, NABP2, NBN, NCAPD2, NCAPD3, NCAPG,
NCAPG2, NCAPH, NCAPH2, NEIL1, NEIL2, NEIL3, NFATC2IP, NFRKB, NHEJ1, NHP2, NOP10, NPM1, NSMCE1, NSMCE2, NSMCE3, NSMCE4A, NTHL1, NUDT1, OGG1, PALB2, PARG, PARP1, PARP2, PARP3, PARP4,
PARPBP, PAXIP1, PBRM1, PCNA, PDS5A, PDS5B, PER1, PER2, PER3, PIAS1, PIAS2, PIAS3, PIAS4, PIF1, PINX1, PLRG1, PMS1, PMS2, PNKP, POLA1, POLB, POLD1, POLD2, POLD3, POLD4,
POLE, POLE2, POLE3, POLE4, POLG, POLG2, POLH, POLI, POLK, POLL, POLM, POLN, POLQ, POLR2A, POLR2B, POLR2C, POLR2D, POLR2E, POLR2F, POLR2G, POLR2H, POLR2I, POLR2J, POLR2J2, POLR2J3,
POLR2K, POLR2L, POT1, PPP4C, PPP4R1, PPP4R2, PPP4R3B, PPP4R4, PPP6C, PPP6R1, PPP6R2, PPP6R3, PRKCG, PRKDC, PRMT6, PRPF19, RAD1, RAD17, RAD18, RAD21, RAD23A, RAD23B, RAD50, RAD51, RAD51B,
RAD51C, RAD51D, RAD52, RAD54B, RAD54L, RAD9A, RAD9B, RASSF7, RBBP8, RBX1, RDM1, RECQL, RECQL4, RECQL5, REV1, REV3L, RFC1, RFC2, RFC3, RFC4, RFC5, RIF1, RMI2, RNF168, RNF4,
RNF8, RPA1, RPA2, RPA3, RPAIN, RPS27L, RRM1, RRM2, RRM2B, RTEL1, RUVBL1, RUVBL2, SETMAR, SETX, SFR1, SHPRH, SIRT1, SLX1A, SLX1B, SLX4, SMARCA2, SMARCA4, SMARCA5, SMARCAD1, SMARCAL1,
SMARCB1, SMARCC1, SMARCC2, SMARCD1, SMARCE1, SMC1A, SMC1B, SMC2, SMC3, SMC4, SMC5, SMC6, SMG6, SMUG1, SOD1, SPO11, STAG1, STAG2, STN1, SUMO1, SUMO2, SUMO3, SWI5, TADA3, TCEA1,
TDG, TDP1, TDP2, TELO2, TEN1, TENT4A, TEP1, TERF1, TERF2, TERF2IP, TERT, TFPT, TIMELESS, TINF2, TIPIN, TNKS, TNP1, TONSL, TOP1, TOP2A, TOP2B, TOP3A, TOP3B, TOPBP1, TP53,
TP53BP1, TP73, TPTEP2-CSNK1E, TREX1, TREX2, TRIM28, TRIP13, TTI1, TTI2, TYMS, UBA1, UBA2, UBB, UBC, UBD, UBE2A, UBE2B, UBE2I, UBE2N, UBE2NL, UBE2T, UBE2V2, UIMC1, UNG, UPF1,
USP1, UVRAG, UVSSA, VCP, WDR48, WEE1, WRAP53, WRN, XAB2, XPA, XPC, XRCC1, XRCC2, XRCC3, XRCC4, XRCC5, XRCC6, YBX1, ZRANB3, ZSWIM7
